Type I diabetes mellitus
Mus musculus, miEAA, miRPathDB KEGG mature

microRNAs (28):
mmu-miR-3475-3p mmu-miR-5114 mmu-miR-1960 mmu-miR-302d-3p mmu-miR-294-3p mmu-miR-1194 mmu-miR-181b-5p mmu-miR-181c-5p mmu-miR-3471 mmu-miR-122-5p mmu-miR-378a-3p mmu-miR-302a-3p mmu-miR-3077-3p mmu-miR-302b-3p mmu-miR-509-5p mmu-miR-493-3p mmu-miR-126a-5p mmu-miR-148b-3p mmu-miR-3106-5p mmu-miR-295-3p mmu-miR-291a-3p mmu-miR-181d-5p mmu-miR-3058-5p mmu-miR-152-3p mmu-miR-148a-3p
mmu-miR-1224-5p mmu-miR-712-5p mmu-miR-5133
